Organism: Homo sapiens
Source: miEAA, miRWalk GO mature

microRNAs (60):
hsa-miR-27a-3p hsa-miR-10a-5p hsa-let-7b-5p hsa-miR-26a-5p hsa-miR-485-5p hsa-miR-324-5p hsa-miR-27b-3p hsa-miR-375-3p hsa-miR-142-3p hsa-miR-1229-3p hsa-miR-92a-1-5p hsa-miR-193b-3p hsa-miR-24-3p hsa-miR-615-3p hsa-miR-184 hsa-miR-34a-5p hsa-miR-501-5p hsa-miR-21-5p hsa-miR-449a hsa-miR-15a-5p hsa-miR-155-5p hsa-miR-380-5p hsa-miR-93-3p hsa-miR-504-5p hsa-miR-129-5p
hsa-let-7f-5p hsa-miR-125b-5p hsa-miR-222-3p hsa-miR-671-5p hsa-miR-30d-5p hsa-miR-205-5p hsa-miR-1285-3p hsa-miR-148a-3p hsa-miR-214-3p hsa-miR-744-5p hsa-miR-128-3p hsa-miR-320a-3p hsa-miR-30c-5p hsa-miR-608 hsa-miR-612 hsa-miR-10b-5p hsa-miR-361-3p hsa-miR-29a-3p hsa-miR-221-3p hsa-miR-1-3p hsa-miR-605-5p hsa-miR-26b-5p hsa-miR-326 hsa-miR-633 hsa-miR-150-5p
hsa-miR-25-3p hsa-let-7a-5p hsa-miR-454-3p hsa-miR-130b-5p hsa-miR-449b-5p hsa-miR-16-5p hsa-miR-335-5p hsa-let-7e-5p hsa-miR-125a-5p hsa-miR-346

microRNA set: GO0008156 negative regulation of dna replication
